# pyridoxamine 5'-phosphate oxidase deficiency

Organism: Rattus norvegicus
Source: Rat Genome Database disease ontology annotations
Evidence codes: ISO sequence orthology

A vitamin metabolic disorder characterized by vitamin B6 deficienc resulting in neonatal-onset of severe seizures that can be controlled with pyridoxal 5'-phosphate treatment that has material basis in homozygous or compound heterozygous mutation in PNPO on 17q21.32.

Genes annotated directly (1):
- Pnpo (pyridoxamine 5'-phosphate oxidase): ISO from CTD; ISO from OMIM; ISO from ClinVar PMID:15182361

Identifier: DOID:0111329
Synonyms: PNPOD; PNPO deficiency; PNPO-Related Neonatal Epileptic Encephalopathy; Pyridoxal 5'-Phosphate-Dependent Epilepsy; pyridoxal phosphate-dependent seizures; pyridoxal phosphate-responsive seizures
Parent terms: is a vitamin metabolic disorder; is a epilepsy; is a Brain Hypoxia-Ischemia; is a Metabolic Brain Diseases
